PD229905
Homo sapiens, Probes & Drugs

Targets (7):
- CYP1A2 (cytochrome P450 family 1 subfamily A member 2): biochemical pActivity 5.6
- CYP2C19 (cytochrome P450 family 2 subfamily C member 19): biochemical pActivity 5.45
- CYP2C9 (cytochrome P450 family 2 subfamily C member 9): biochemical pActivity 5.4
- CYP3A4 (cytochrome P450 family 3 subfamily A member 4): biochemical pActivity 5.4
- IMPA1 (inositol monophosphatase 1): biochemical pActivity 4.55
- PTPN11 (protein tyrosine phosphatase non-receptor type 11): biochemical pActivity 5.85
- RXFP1 (relaxin family peptide receptor 1): biochemical pActivity 4.4
